Organism: Mus musculus
Source: Alliance of Genome Resources disease annotations
Evidence codes: IEA electronic annotation; TAS traceable author statement

Associated genes (1):
- Hspd1 (heat shock protein 1 (chaperonin)): implicated, TAS (Hspd1<Gt(OST171441)Lex>) PMID:23466696 | implicated via orthology, IEA based on HSPD1 (Hsa)

Disease: hereditary spastic paraplegia 13
A hereditary spastic paraplegia that is characterized by a pure form of the disease with late onset and has material basis in mutation in the HSPD1 gene on chromosome 2q33.
Identifier: DOID:0110766
Synonyms: autosomal dominant spastic paraplegia 13; SPG13
Parent terms: is a autosomal dominant disease; is a hereditary spastic paraplegia
